Organism: Rattus norvegicus
Source: Rat Genome Database disease ontology annotations
Evidence codes: IEP expression pattern; IGI genetic interaction; IMP mutant phenotype; ISO sequence orthology; ISS sequence or structural similarity

Genes annotated directly (173):
- Abca7: ISO from ClinVar PMID:25741868
- Actl6b: ISO from CTD PMID:28973294
- Adarb1: ISO PMID:20372915; ISO PMID:22226999; ISS from MouseDO
- Akt1: ISO PMID:18273716
- Als2: ISO from ClinVar PMID:11586298 | susceptibility, ISO PMID:11586297
- Ang: ISO PMID:16501576; ISO PMID:19177252; ISO PMID:22190368
- Anxa11: ISO from ClinVar PMID:17576681
- Aox1: ISO PMID:7570184
- Apoe: severity, ISO PMID:8899655
- Aqp4: IEP PMID:19089902; IEP PMID:22987392
- Atg5: ISO PMID:23851366
- Atox1: disease progression, ISO PMID:19656261
- Atxn2: ISO from ClinVar PMID:25741868; ISO from CTD PMID:27377857
- Bad: disease progression, ISO PMID:10582606
- Bak1: treatment, ISO PMID:20890041
- Bax: disease progression, ISO PMID:10582606 | severity, ISO PMID:20195368; ISO PMID:21193837 | treatment, ISO PMID:20890041; ISO PMID:24699224
- Bcl2 (BCL2, apoptosis regulator): disease progression, ISO PMID:10582606
- Bcl2l1: disease progression, ISO PMID:10582606 | treatment, IMP PMID:18543336
- Becn1: ISO PMID:23851366
- Bicd2: ISO from ClinVar
- Bid: ISO PMID:29440992
- Bnip3l: ISO PMID:29440992
- Bptf: ISO PMID:9225734
- C1h19orf12: ISO from ClinVar PMID:21981780
- C3 (complement C3): IEP PMID:19050293
- C5ar1 (complement C5a receptor 1): IMP PMID:19050293
- C9orf72: ISO from CTD PMID:25442110
- Cacna1a: ISO from ClinVar PMID:25741868
- Calca: ISO PMID:21964254
- Camk1g: ISO from CTD PMID:23624525
- Cav1: ISO from ClinVar PMID:25741868
- Ccnf: ISO from ClinVar PMID:25741868
- Ccr2: ISO PMID:16857270 | disease progression, ISO PMID:16857270
- Ccs: treatment, ISO PMID:26826269
- Cd40lg: ISO from CTD PMID:20348957; ISO PMID:20348957
- Cdk5: ISO PMID:11343650
- Cfap410: ISO from ClinVar PMID:25741868; ISO from CTD PMID:27455348
- Chmp2b: ISO from CTD PMID:16807408; ISO PMID:16807408; ISO from ClinVar PMID:25741868
- Chrna3 (cholinergic receptor nicotinic alpha 3 subunit): ISO from ClinVar PMID:25741868
- Chrna4 (cholinergic receptor nicotinic alpha 4 subunit): ISO from ClinVar PMID:25741868
- Chrnb4: ISO from ClinVar PMID:25741868
- Cntf: susceptibility, ISO PMID:11951178
- Ctsh: ISO PMID:17583678
- Dao: ISO from ClinVar PMID:25741868
- Dbr1: ISO from CTD PMID:23104007
- Dctn1: ISO from ClinVar PMID:15326253
- Ddx20: ISO from ClinVar PMID:25741868
- Dnajc7: ISO from ClinVar PMID:25741868
- Dnmt3a (DNA methyltransferase 3 alpha): ISO PMID:24399935
- Dpp6: ISO from CTD PMID:18084291; ISO PMID:18708572
- Dync1h1: ISO from ClinVar
- Eif2ak2: ISO PMID:12675919
- Elp3: ISO from ClinVar PMID:25741868
- Epo: disease progression, ISO PMID:17368721
- Erbb4: ISO from ClinVar PMID:25741868; ISO from CTD PMID:32065797
- Ercc6l2: ISO from CTD PMID:30879219
- Esrra: ISO from CTD PMID:22975021
- Ewsr1: ISO from ClinVar PMID:25741868
- Fig4: ISO from ClinVar PMID:17572665
- Fus: ISO from ClinVar PMID:19251627; ISO PMID:21408206; ISO PMID:22055719; 1 more
- Gdnf (glial cell derived neurotrophic factor): ISO PMID:10447463
- Gfap: ISO from CTD PMID:11723166
- Gjc2: ISO PMID:24597481
- Gle1: ISO from ClinVar PMID:25741868
- Glt8d1: ISO from ClinVar PMID:25741868
- Got1: treatment, ISO PMID:26113413
- Grn: disease progression, ISO PMID:21107132 | onset, ISO PMID:18184915
- Gsk3a: ISO PMID:12675919
- Gsk3b: ISO PMID:12675919
- Gsr: ISO from CTD PMID:16681429
- Gstp1: ISO from CTD PMID:16109392
- Hdac4: severity, ISO PMID:23824486
- Hes1: ISO PMID:26067594
- Hey1: ISO PMID:26067594
- Hmgb1: severity, ISO PMID:23639787
- Hnrnpk: ISO PMID:19323997
- Hrk: ISO PMID:29440992
- Igf1r: onset, IEP PMID:18683239
- Igf2r: IEP PMID:18441505
- Itih4: ISO PMID:23436019 | disease progression, IEP PMID:23436019
- Itpr2: susceptibility, ISO PMID:17827064
- Jag1: ISO PMID:26067594
- Kcnj10: IEP PMID:22987392
- Kdr: ISO PMID:16410746
- Keap1: ISO PMID:18957896
- Kif1a: ISO from ClinVar PMID:21820098
- Kif1b: IEP PMID:17418584 | onset, ISO PMID:24904291
- Kif5a: ISO from ClinVar PMID:25741868
- Lcn2: IEP PMID:23431168
- Lrrk2: ISO PMID:21375368
- Maml1: ISO PMID:26067594
- Map1lc3a: ISO PMID:23851366
- Map3k5: ISO PMID:15910777
- Mapk14: ISO PMID:15910777
- Matr3: ISO from ClinVar PMID:25741868
- Mfn1: ISO from CTD PMID:22975021
- Mfn2: ISO from CTD PMID:22975021
- Mir206: ISO from CTD PMID:22975021
- Mir214: ISO from CTD PMID:27538595
- Mir23a: ISO from CTD PMID:22975021
- Mir322: ISO from CTD PMID:27538595
- Mir455: ISO from CTD PMID:22975021
- Mmp1: ISO PMID:19796283
- Mmp2: ISO PMID:20441996 | severity, ISO PMID:19796283
- Mmp9: ISO PMID:20441996 | severity, ISO PMID:19796283
- Mobp: ISO from ClinVar PMID:25741868; ISO from CTD PMID:27455348
- Mstn: IMP PMID:16837207
- Mt1a: ISO PMID:16179515
- Mt2: onset, ISO PMID:18000159
- Mt3: ISO PMID:12388585; ISO PMID:12417341; ISO PMID:17097207
- Mthfr: susceptibility, ISO PMID:21128869
- Mtnr1a: disease progression, ISO PMID:23537713
- Mtrex: ISO PMID:23006766
- Nefh: ISO from ClinVar PMID:25741868; ISO PMID:9931323 | treatment, ISO PMID:10686419
- Nefl: disease progression, ISO PMID:26273687 | severity, ISO PMID:30309882 | treatment, ISO PMID:10686419
- Nefm: IGI PMID:16006557
- Nek1: ISO from ClinVar PMID:21211617; ISO from CTD PMID:26945885
- Nfe2l2: ISO PMID:18957896; ISO from CTD PMID:27012417 | treatment, ISO PMID:22056419
- Nos2: ISO PMID:21867702
- Notch1: ISO PMID:26067594
- Nrf1: ISO from CTD PMID:22975021
- Nrg1: ameliorates, ISO PMID:32032731
- Optn: ISO PMID:20428114; ISO from CTD PMID:21059646; ISO PMID:21613650; 2 more
- Pfn1: ISO from ClinVar PMID:25741868
- Pgf: ISO PMID:22119626
- Pla2g4a (phospholipase A2 group 4A): ISO from CTD PMID:15816863
- Pnpla6: ISO from ClinVar PMID:25741868
- Pon1: ISO from ClinVar PMID:25741868; ISO from CTD PMID:28070599
- Pon2: ISO PMID:16822964
- Pon3: ISO PMID:16822964
- Ppargc1a: ISO PMID:22102466; ISO from CTD PMID:22975021; ISO PMID:23147503
- Ppargc1b (PPARG coactivator 1 beta): ISO from CTD PMID:22975021
- Ppp1r15a: ISO PMID:23118353
- Ptgs2: ISO from CTD PMID:11220737; ISO PMID:14511332
- Ptprz1: treatment, IEP PMID:25113670
- Rara: IEP PMID:17956549
- Runx1: ISO PMID:18000159
- Sarm1: ISO from ClinVar PMID:25741868
- Scfd1: ISO from ClinVar PMID:25741868; ISO from CTD PMID:27455348
- Serpinf1: ISO PMID:12067231
- Setx: ISO from ClinVar PMID:21190393
- Sigmar1: ISO from CTD PMID:24885036
- Sirt1: ISO PMID:17581637
- Slc11a2: onset, ISO PMID:21276595
- Slc1a2: ISO from CTD PMID:11723166; ISO PMID:9539131
- Slc31a1 (solute carrier family 31 member 1): disease progression, ISO PMID:19656261
- Slc6a1: ISO from CTD PMID:20132478
- Smarca4 (SWI/SNF related BAF chromatin remodeling complex subunit ATPase 4): ISO from CTD PMID:28973294
- Sod1: ISO from CTD PMID:10025816; ISO from ClinVar PMID:10889018; ISO PMID:18947433; 1 more | treatment, ISO PMID:26826269
- Sod2: ISO from CTD PMID:8866423
- Spg11: ISO from ClinVar PMID:18337587
- Sptan1: ISO from ClinVar PMID:25741868
- Sptlc1: ISO from ClinVar PMID:25741868
- Sqstm1 (sequestosome 1): ISO from ClinVar PMID:11473345; ISO from CTD PMID:19765191; ISO PMID:23851366
- Ss18l1: ISO from ClinVar PMID:25741868; ISO from CTD PMID:28973294
- Steap2: disease progression, ISO PMID:19656261
- Syt13: ISO PMID:32065260
- Taf15: ISO from ClinVar PMID:25741868
- Tardbp: ISO PMID:17023659; ISO from ClinVar PMID:18309045; ISO PMID:18309045; 5 more | disease progression, ISO PMID:21998667
- Tbk1: ISO from ClinVar PMID:16199547
- Tfam: severity, ISO PMID:22354563
- Tnf: ISO PMID:13678668
- Tnfrsf21: ISO from CTD PMID:24113175
- Tp53: ISO from CTD PMID:17434459
- Tuba4a (tubulin, alpha 4A): ISO from ClinVar PMID:25741868; ISO from CTD PMID:28478440
- Txnrd1: susceptibility, ISO PMID:18996185
- Ubb: ISO from CTD PMID:22994484
- Ubqln2: ISO PMID:21857683
- Unc13a: ISO from CTD PMID:19734901; ISO PMID:19734901; ISO from ClinVar PMID:23141412
- Vapb: ISO PMID:15372378
- Vdr: susceptibility, ISO PMID:26190642
- Vegfa: ISO PMID:16410746
- Vrk1 (VRK serine/threonine kinase 1): ISO from ClinVar PMID:18414213

Genes annotated directly: ISS from MouseDO (4):
Epg5, Psmc4, Stmn2, Zfp106

Shown not to apply (4):
- Ang : no association, ISO PMID:17462671
- Dpp6 : no association, ISO PMID:20137488
- Mthfr : no association, ISO PMID:21868135
- Unc13a : no association, ISO PMID:20385924

Further genes annotated to more specific terms (67):
- Adam10 (ADAM metallopeptidase domain 10)
- Bsg (basigin)
- Calb2 (calbindin 2)
- Camta2 (calmodulin binding transcription activator 2)
- Casp1 (caspase 1)
- Cd68 (Cd68 molecule)
- Cd7 (Cd7 molecule)
- Chchd10 (coiled-coil-helix-coiled-coil-helix domain containing 10)
- Clip1 (CAP-GLY domain containing linker protein 1)
- Clu (clusterin)
- Crebbp (CREB binding lysine acetyltransferase)
- Cst3 (cystatin C)
- Ctsd (cathepsin D)
- Cyld (CYLD lysine 63 deubiquitinase)
- Dbx1 (developing brain homeobox 1)
- Erlin1 (ER lipid raft associated 1)
- Fgf6 (fibroblast growth factor 6)
- Fmo1 (flavin containing dimethylaniline monoxygenase 1)
- Folh1 (folate hydrolase 1)
- Fos (Fos proto-oncogene, AP-1 transcription factor subunit)
- Gabra1 (gamma-aminobutyric acid type A receptor subunit alpha 1)
- Gbx2 (gastrulation brain homeobox 2)
- Gdi1 (GDP dissociation inhibitor 1)
- Gria3 (glutamate ionotropic receptor AMPA type subunit 3)
- Gsx2 (GS homeobox 2)
- Haus7 (HAUS augmin-like complex, subunit 7)
- Hnrnpa1 (heterogeneous nuclear ribonucleoprotein A1)
- Hsf1 (heat shock transcription factor 1)
- Ina (internexin neuronal intermediate filament protein, alpha)
- Islr2 (immunoglobulin superfamily containing leucine-rich repeat 2)
- Jagn1 (jagunal vesicle mediated transporter 1)
- Jak3 (Janus kinase 3)
- Jund (JunD proto-oncogene, AP-1 transcription factor subunit)
- Kif3c (kinesin family member 3C)
- Kif5c (kinesin family member 5C)
- Lat (linker for activation of T cells)
- Ldlr (low density lipoprotein receptor)
- Lrp12 (LDL receptor related protein 12)
- Otog (otogelin)
- Pcdha10 (protocadherin alpha 10)
- Pdgfa (platelet derived growth factor subunit A)
- Penk (proenkephalin)
- Plekhg5 (pleckstrin homology and RhoGEF domain containing G5)
- Ppp2r5b (protein phosphatase 2, regulatory subunit B', beta)
- Prph (peripherin)
- Rxra (retinoid X receptor alpha)
- Sec61b (SEC61 translocon subunit beta)
- Selplg (selectin P ligand)
- Serpina3n (serpin family A member 3N)
- Shc1 (SHC adaptor protein 1)
- Six2 (SIX homeobox 2)
- Slc25a16 (solute carrier family 25 member 16)
- Snai1 (snail family transcriptional repressor 1)
- Sncg (synuclein, gamma)
- Syne1 (spectrin repeat containing nuclear envelope protein 1)
- Tia1 (TIA1 cytotoxic granule-associated RNA binding protein)
- Tiam1 (TIAM Rac1 associated GEF 1)
- Tle3 (TLE family member 3, transcriptional corepressor)
- Tmsb4x (thymosin beta 4, X-linked)
- Trpm7 (transient receptor potential cation channel, subfamily M, member 7)
- Ttc3 (tetratricopeptide repeat domain 3)
- Ubqln1 (ubiquilin 1)
- Vcp (valosin-containing protein)
- Vim (vimentin)
- Vps54 (VPS54 subunit of GARP complex)
- Wnt7a (Wnt family member 7A)
- Xiap (X-linked inhibitor of apoptosis)

Disease: amyotrophic lateral sclerosis
A motor neuron disease that is characterized by muscle spasticity, rapidly progressive weakness due to muscle atrophy, difficulty in speaking, swallowing, and breathing.
Identifier: DOID:332
Synonyms: ALS; AMYOTROPHIC LATERAL SCLEROSIS, TYPICAL; bulbar motor neuron disease; Charcot disease; Gehrig's disease; Gehrig disease
Parent terms: is a spinal cord disease; is a MOTOR NEURON ATROPHY; is a TDP-43 Proteinopathies
Child terms with annotated genes: amyotrophic lateral sclerosis type 8 (1); amyotrophic lateral sclerosis type 1 (62); amyotrophic lateral sclerosis type 6 (1); amyotrophic lateral sclerosis type 9 (1); amyotrophic lateral sclerosis type 10 (5); amyotrophic lateral sclerosis type 11 (1); amyotrophic lateral sclerosis type 12 (1); amyotrophic lateral sclerosis type 15 (1); amyotrophic lateral sclerosis type 16 (10); amyotrophic lateral sclerosis type 18 (1); amyotrophic lateral sclerosis type 19 (1); amyotrophic lateral sclerosis type 20 (1); amyotrophic lateral sclerosis type 21 (1); amyotrophic lateral sclerosis type 22 (1); amyotrophic lateral sclerosis type 23 (1); sporadic amyotrophic lateral sclerosis (2); amyotrophic lateral sclerosis type 24 (1); amyotrophic lateral sclerosis type 25 (1); amyotrophic lateral sclerosis type 26 (1); amyotrophic lateral sclerosis type 28 (1); amyotrophic lateral sclerosis-parkinsonism/dementia complex 1 (1); Juvenile Amyotrophic Lateral Sclerosis (8); Frontotemporal Dementia and/or Amyotrophic Lateral Sclerosis (12)
